MSpaapaap
Caenorhabditis elegans, WormBase anatomy annotations

embryonic cell

Identifier: WBbt:0006692
Parent terms: is a apoptotic cell; is a embryonic cell

Genes expressed here (2):
- egl-18 (Putative transcription factor egl-18): WBPaper00004833
- elt-6 (Transcription factor elt-6): WBPaper00004833
